# rheumatoid arthritis disease specific synovial tissue

Organism: Homo sapiens
Source: Harmonizome dataset TISSUES Text-mining Tissue Protein Expression Evidence Scores
Set type: tissue
Association: protein-tissue associations from automated text-mining of biomedical literature
Measurement: association by text-mining

Chronic inflammatory disease in which there is destruction of joints. Considered by some to be an autoimmune disorder in which immune complexes are formed in joints and excite an inflammatory response (complex mediated hypersensitivity). Cell-mediated (type IV) hypersensitivity also occurs and macrophages accumulate. This in turn leads to the destruction of the synovial lining. (BRENDA Tissue and Enzyme Source Ontology, BTO_0003702)

Genes (303):
MMP3, MMP1, IL1B, TNF, PMFBP1, MMP13, CCL2, TLR2, TLR4, MIR346, TLR3, PSORS1C1, IL17A, MMP9, JUN, IL6, AKT1, DYNLRB1, IL18, IL32, PTGS2, CCR6, SSC5D, TADA1, WDFY3,
IL17RC, NFKBIA, MMP2, IL22RA1, AP3D1, TNFSF11, CD4, E2F2, TIMP1, CASP3, SUMO1, CXCL16, SENP1, CXCL10, ANXA5, CHI3L1, CD68, CXCR6, CASP8, PHOSPHO2, TNFSF13B, TNFRSF11B, TP53, PLA2G1B, TNFSF10,
CIP2A, CDH11, PLAA, IL1RN, IRAK4, BTK, STAT3, VCAM1, MIF, FBXO3, CXCR3, BAIAP2L1, CCL3, CCN1, PDCD5, CCN6, MGARP, TRIM2, RAMP2, IL2, MTX3, CCR5, IL2RA, IFNL1, CD44,
MMP14, JAK2, ICAM1, CXCL8, MAPK8, MAPK9, CALCR, ACP3, SPG7, CRP, BAX, IL23A, FUT1, CD40, CAPG, FN1, ADGRG2, CCL8, S100A4, TNFRSF6B, TGFB1, CASP9, TNFRSF1A, IL18BP, MAB21L2,
AICDA, TP53AIP1, TTC34, CAPN8, CD5L, SLC25A19, ANXA1, CCL7, FPR2, CASP4, ADGRE5, CXCL12, CCL5, CXCL5, SH3RF1, KANK4, CD69, PARP1, BSG, SAA4, CCL20, COMP, ADAM10, LGALS3BP, PLA2G2A,
VEGFA, PHB2, CCRL2, IL16, FLT3LG, PRELP, HDAC9, MAPK13, CTSK, IL33, TREX1, RELB, IL34, CD55, DNAJC6, IRF3, TNIP1, GPRC5A, MIR146A, MAP2K7, STAT1, ALCAM, TNFAIP8, MTX1, TNFRSF12A,
CSF2, S100A8, SAA1, VIP, UBE2I, IL15, IL17RB, CXCL9, GDF10, LPAR1, IL17RA, CLEC12A, ETS2, IKBKE, SPRED1, DLL3, PML, MYD88, MAP3K5, TRAF6, SNX9, CCR1, CHAD, MAPT, PTGES,
BID, CCDC34, CACNA1F, CCR2, MIR17, C1QA, CCL4L2, PLA2G10, CCL4L1, IL22, TTK, CALCRL, MIR19A, POU3F3, TIMP2, IRAK3, MDM4, FAS, TYMP, CX3CR1, CNR2, CD80, PPIA, CDSN, TRAF3,
CORO1A, EFNA3, C5AR1, CTSG, ADIPOR2, ROBO3, SFRP1, SMS, CCL13, KAT5, CD163, MIR22, LGALS8, CCL4, S100A9, PADI2, SOCS3, DNMT1, IL4, FZD5, SPP1, TLR9, PTGER4, ITGA4, RASGRF1,
HOXD10, EZR, HOXD11, ADIPOR1, SFRP5, JAK3, CD58, PLA2G2D, FGL2, HDAC7, COPS5, FCGR2A, CCL17, RNF2, ITGAM, CCL22, B3GAT1, IL27RA, EGLN2, MNDA, HAPLN1, IL10RA, PLOD2, RIGI, SERPINA1,
PSAT1, CLEC1B, F2RL1, TRAF2, WNT1, RIPK2, H1-5, C5, CXCL11, CITED2, SUMO3, ICOSLG, CLU, DDR2, BMX, HYAL2, RGMB, PLA2G4A, A2M, ADM, IL5, POSTN, SUMO2, PARG, EGLN3,
SFRP4, UCN3, SERPINB1, DKK1, CD200R1, NFATC1, SIRT6, LPAR2, CD40LG, ACAN, HDAC11, RPS6KA5, MST1, IGFBP7, NR4A2, LHX2, MAPK11, HOXD13, TLR7, IL13, RFC2, KLRG1, GLS, ETS1, CD86,
NELFCD, AGER, FGF5
